Organism: Homo sapiens
Source: Probes & Drugs

Targets (12):
- ALDH1A1 (aldehyde dehydrogenase 1 family member A1): biochemical pActivity 4.8
- CAWG_05553: cellular pActivity 6.19
- GAA (alpha glucosidase): biochemical pActivity 4.58
- GLA (galactosidase alpha): biochemical pActivity 4.45
- HTT (huntingtin): biochemical pActivity 4.65
- KDM4E (lysine demethylase 4E): biochemical pActivity 4.6
- KMT2A (lysine methyltransferase 2A): biochemical pActivity 4.4
- LMNA (lamin A/C): biochemical pActivity 4.85
- MAPT (microtubule associated protein tau): biochemical pActivity 4.88
- MEN1 (menin 1): biochemical pActivity 4.4
- RORC (RAR related orphan receptor C): biochemical pActivity 4.95
- TGR: biochemical pActivity 4.3

Compound: PD069686
